LRAT (Homo sapiens): relations recorded in MSigDB transcription factor motif sets

LRAT has its expression controlled by FOXC1; HNF1A; LEF1; MYOD1; SP1; TCF3.